Organism: Homo sapiens
Source: ChEA3 tissue library, colon
Content: genes co-expressed with the factor in samples of this tissue

Co-expressed genes (300):
GTF3C5 POLR2I PIN1 MRPL43 DDX49 ADRM1 NELFE KXD1 CDPF1 PEX14 RBX1 BLOC1S4 RP11-196G11.1 BORCS8-MEF2B C19orf53 HAUS7 GARIN5A SNU13 EMC4 NOL7 OTUB1 COPE OSGIN1 SLC29A3 BOLA3
PSMD10 PIK3R2 SLC75A1 DTNBP1 COMMD7 ZNF232 STX5 DHX16 CHMP6 RANBP3 CTC-487M23.8 EIF2B1 ATP6AP1 RNF25 ABCC11 LRRC24 DR1 RP11-77K12.1 SNX8 NDUFA7 COA4 DAD1 MRFAP1L1 F8A3 CPSF4
GTF2E1 PEX16 BABAM1 NDUFC2-KCTD14 PPP1R7 AUP1 NDUFB6 B3GAT3 RPP25L CCDC159 SPATA2L REEP4 GSS ZNF691 YIPF2 BRK1 GOLGA7 MIF4GD EXOSC3 ATAT1 SBDSP1 TBC1D31 DDX20 CAAP1 DCAKD
UBQLN4 AIFM2 ZNF576 ZNF687 ZNF706 WASH3P ECD FLYWCH2 SPA17 JOSD2 PRSS3 SH3BGRL3 ZBTB45 SPRTN LYPLA2 CAMTA1 ABHD8 C14orf119 PDCL3 RP11-561C5.4 CLPTM1 BFAR INTS4 MPV17 CENPM
MRPL34 TRIP4 MARCHF3 CARD19 TTLL4 XRCC1 RETREG3 C1orf52 RP11-20I23.3 PSMD4 FKBP2 FARS2 TMEM187 METAP1 TMEM69 PSMD8 NABP2 CDK9 OGFOD1 AC104532.2 GALT PRPF19 ATP5MJ ARL6IP6 SDAD1
NAA38 PAM16 SIRT7 NDUFB10 SRPRB ABHD14B IQSEC2 ABHD13 AK8 GNG5 RP11-977G19.10 FSAF1 RP11-371E8.4 DMAC1 ADGRF3 PIP4K2C ATF1 NDUFS5 ATP5PF PCTP COPS5 RNF5 WDR83OS DPY19L2P3 METTL26
BBS1 STK16 POLR2E RABGGTA NDUFA3 UBE2E2 TMEM143 TRABD ST6GALNAC4 SNRNP40 AC241585.1 STOML2 CDK2AP2 DPM2 TMSB4XP4 NDUFA12 RIN1 PIGF BRME1 GATB POMK MRPL12 EXOSC5 MRPL2 UBL4A
TMEM134 CMTM7 CDADC1 C10orf95 RBIS ANAPC10 RP11-244H3.4 OST4 OXNAD1 PFN1 PBDC1 RP11-474G23.1 UBE2L5 C1orf210 RAD23A FXYD5 TMEM230 UBALD1 ORC3 KDELR1 RGS10 JPT1 NDUFB11 ETFRF1 MFSD8
CWC22 RP11-80H5.5 HCFC1R1 PEDS1 CH507-9B2.1 TMEM70 NPHP3-ACAD11 LAMTOR1 NRF1 KGD4 TBP TIGAR DYNLRB1 C20orf96 UBE2L3 DDX12P ZNF226 ISCA1 ZFPL1 SCAF1 CISD1 NAA16 ZNF282 MORN2 TSLIG1
FLAD1 EWSR1 DNAJC17 EIF4EBP1 AC011513.3 TMEM258 CCL15-CCL14 ATP23 PMF1-BGLAP SARNP POLE2 CYTH1 UQCC5 MTLN MRPL11 AL358852.1 RAB7A SNURF BIN3 DHRS4 C2orf76 TOP3A TECR FOLR2 RPUSD1
NDUFB4 UBE2C MAT2B CHAC2 SLC35A4 MCEE SOCS4 ZNF606 ZFP64 PLPP6 SF3B5 SUPT3H OGDH ZNF346 MRPL36 BLOC1S2 DNAJC15 MAPKAPK3 MIEN1 TBC1D10A RIT1 PPDPF SAAL1 BTD PLPBP
YIPF5 CHLSN TTC33 TMED5 NTHL1 STX8 CCR10 CHCHD5 DCAF6 TCHP SGSM3 ZBTB17 COPS9 HIKESHI MSL2 AC004980.7 PLRG1 RP11-26J3.4 C1orf74 C12orf43 RP4-613B23.5 C8orf82 RP11-849H4.2 MTG1 PIN4

Transcription factor: SNAPC2 (small nuclear RNA activating complex polypeptide 2)
